Organism: Homo sapiens
Source: Gene Ontology annotations
Aspect: molecular function
Evidence codes: IBA biological aspect of ancestor; IC inferred by curator; IDA direct assay; IEA electronic annotation; IMP mutant phenotype; IPI physical interaction; ISS sequence or structural similarity; NAS non-traceable author statement; TAS traceable author statement

Genes annotated directly (114):
- ACTN1 (actinin alpha 1): enables, IPI with UniProtKB:P09055 PMID:11223950; IDA PMID:7983147; IEA
- ACTN2 (actinin alpha 2): enables, TAS PMID:8104223; IEA
- ACTN3 (actinin alpha 3): enables, TAS PMID:8104223; IEA
- ACTN4 (actinin alpha 4): enables, TAS PMID:8104223; IEA
- ADAM10 (ADAM metallopeptidase domain 10): enables, NAS PMID:8694785
- ADAM11 (ADAM metallopeptidase domain 11): enables, TAS PMID:9693107
- ADAM15 (ADAM metallopeptidase domain 15): enables, IMP (has input integrin alphav-beta3 complex) PMID:22505472; IBA
- ADAM17 (ADAM metallopeptidase domain 17): enables, IPI with ITGB1 PMID:14970227; IPI with ITGA5 PMID:14970227
- ADAM2 (ADAM metallopeptidase domain 2): enables, TAS PMID:9041139
- ADAM22 (ADAM metallopeptidase domain 22): enables, NAS PMID:9693107
- ADAM23 (ADAM metallopeptidase domain 23): enables, TAS PMID:9693107
- ADAM9 (ADAM metallopeptidase domain 9): enables, IC PMID:11162558; IDA PMID:15361064; IPI with ITGB1 PMID:17704059; IBA
- ADAMTS13 (ADAM metallopeptidase with thrombospondin type 1 motif 13): enables, TAS PMID:11557746
- ADAMTS5 (ADAM metallopeptidase with thrombospondin type 1 motif 5): enables, TAS PMID:10438522
- ADAMTS8 (ADAM metallopeptidase with thrombospondin type 1 motif 8): enables, TAS PMID:10438512
- ANGPTL3 (angiopoietin like 3): enables, IPI with ITGAV PMID:11877390
- ANXA7 (annexin A7): enables, IPI with ITGB4 PMID:24007983
- APP (amyloid beta precursor protein): enables, IDA (occurs in epithelial cell; occurs in external side of plasma membrane) PMID:21126803
- CALR (calreticulin): enables, IPI with ITGA3 PMID:1911778
- CCN3 (cellular communication network factor 3): enables, IPI with ITGB3, ITGA5 PMID:12695522; IPI with ITGB1, ITGAV PMID:12695522; IPI with ITGAV, ITGB5 PMID:15611078; IBA
- CD151 (CD151 molecule (Raph blood group)): enables, IDA PMID:17716972; IPI with ITGA3 PMID:24220332; IDA PMID:27993971; IEA
- CD177 (CD177 molecule): enables, IPI with ITGB2, ITGAM PMID:21193407; IPI with ITGB2 PMID:28807980
- CD226 (CD226 molecule): enables, IPI with ITGB2 PMID:16831868
- CD40LG (CD40 ligand): enables, IMP PMID:31331973
- CD81 (CD81 molecule): enables, IDA PMID:12796480; IDA PMID:27993971
- CD9 (CD9 molecule): enables, IDA PMID:12796480; IDA PMID:27993971; IEA
- CDH17 (cadherin 17): enables, IPI with ITGB1, ITGA2 (part of integrin-mediated signaling pathway) PMID:25336636
- CDH26 (cadherin 26): enables, IDA PMID:28051089
- COL16A1 (collagen type XVI alpha 1 chain): enables, IDA PMID:16754661
- COL3A1 (collagen type III alpha 1 chain): enables, NAS PMID:14970208; IMP PMID:9573018
- COL4A3 (collagen type IV alpha 3 chain): enables, TAS PMID:10766752; IDA PMID:12682293
- COL5A1 (collagen type V alpha 1 chain): enables, NAS PMID:14970208
- CX3CL1 (C-X3-C motif chemokine ligand 1): enables, IDA PMID:23125415
- CXADR (CXADR cell adhesion molecule): enables, IPI with ITGA4 PMID:12869515
- CXCL12 (C-X-C motif chemokine ligand 12): enables, IDA PMID:29301984
- DMP1 (dentin matrix acidic phosphoprotein 1): enables, TAS PMID:8509401
- DST (dystonin): enables, IPI with ITGB4 PMID:11375975
- ECM2 (extracellular matrix protein 2): enables, TAS PMID:9790758
- EDIL3 (EGF like and discoidin domains 3): enables, TAS PMID:9420328
- EGFL6 (EGF like domain multiple 6): enables, TAS PMID:10610727; IEA
- EMP2 (epithelial membrane protein 2): enables, IPI with ITGB3 PMID:16216233; IEA
- ESM1 (endothelial cell specific molecule 1): enables, IPI with ITGAL PMID:11544294; IBA
- F11R (F11 receptor): enables, IPI with ITGAL PMID:11812992; IPI with ITGB3 (occurs in platelet) PMID:15344881; IEA
- FAP (fibroblast activation protein alpha): enables, IPI with ITGB1 PMID:10455171; IPI with ITGA3 PMID:10455171
- FBLN1 (fibulin 1): enables, IDA (has input integrin alpha5-beta1 complex) PMID:25661773; IPI with ITGB1 PMID:25661773
- FBLN5 (fibulin 5): enables, TAS PMID:10428823; ISS; IEA
- FBN1 (fibrillin 1): enables, IPI with ITGB3, ITGAV PMID:12807887; IPI with ITGB1, ITGA5 PMID:12807887; IPI with ITGB3 PMID:15062093; IPI with ITGB1, ITGA5 PMID:17158881; 1 more
- FCER2 (Fc epsilon receptor II): enables, TAS PMID:2529542
- FERMT3 (FERM domain containing kindlin 3): enables, ISS; IBA; IEA
- FGF1 (fibroblast growth factor 1): enables, IDA PMID:18441324
- FGF2 (fibroblast growth factor 2): enables, IDA PMID:28302677
- FN1 (fibronectin 1): enables, IPI with ITGB1 PMID:11792823; IDA (has input ITGA5; has input ITGB1) PMID:19738201; IMP (has input integrin alphav-beta3 complex; has input integrin alphav-beta3 complex) PMID:24658351; IDA PMID:33962943; 1 more
- FRMD5 (FERM domain containing 5): enables, IDA PMID:25448675
- HMGB1 (high mobility group box 1): enables, IDA PMID:20826760
- HSPG2 (heparan sulfate proteoglycan 2): enables, TAS (occurs in endothelial cell; has input ITGA2; negatively regulates angiogenesis) PMID:21126803
- IBSP: enables, IMP PMID:24103036
- ICAM1 (intercellular adhesion molecule 1): enables, IPI with ITGAM PMID:12208882; IPI with ITGAL PMID:12208882; IPI with ITGAL PMID:1448173; IDA PMID:23620790; 1 more
- ICAM2 (intercellular adhesion molecule 2): enables, IPI with ITGAL PMID:1448173; TAS PMID:2497351; IEA
- ICAM3 (intercellular adhesion molecule 3): enables, IPI with ITGAL PMID:1448173; TAS PMID:1448174; IDA PMID:23775590; IDA PMID:8777714; 1 more
- ICAM4 (intercellular adhesion molecule 4 (Landsteiner-Wiener blood group)): enables, TAS PMID:8566017; IEA
- ICAM5 (intercellular adhesion molecule 5): enables, IEA; ISS
- IGF1 (insulin like growth factor 1): enables, IDA PMID:19578119; IDA PMID:22351760
- IGF2 (insulin like growth factor 2): enables, IDA PMID:28873464
- IL1B (interleukin 1 beta): enables, IDA PMID:29030430
- ILK: enables, IDA PMID:20005845
- ISG15 (ISG15 ubiquitin like modifier): enables, IPI with ITGAL PMID:29100055
- ITGA4: enables, TAS (has input ITGB1; has output ComplexPortal:CPX-1802) PMID:8020569
- ITGAM: enables, NAS (has output ComplexPortal:CPX-1826; has input ITGB2) PMID:20199584
- ITGAV: enables, IPI with ITGB3 PMID:20826760; IEA
- ITGAX: enables, TAS (has input ITGB2; has output ComplexPortal:CPX-1827) PMID:8020569
- ITGB1: enables, TAS (has input ITGA4; has output ComplexPortal:CPX-1802) PMID:8020569; IBA; IEA
- ITGB1BP1: enables, IPI with ITGB1 PMID:12473654; IDA PMID:15703214; IBA
- ITGB2: enables, NAS (has output ComplexPortal:CPX-1826; has input ITGAM) PMID:20199584; TAS (has input ITGAX; has output ComplexPortal:CPX-1827) PMID:8020569; IBA
- ITGB3: enables, IPI with ITGAV PMID:20826760; IBA; IEA
- JAM2 (junctional adhesion molecule 2): enables, IDA PMID:12070135; IEA
- JAM3 (junctional adhesion molecule 3): enables, IPI with ITGB2 PMID:12208882; IPI with ITGAM PMID:12208882; IPI with ITGAM PMID:15194813; IPI with ITGB3 (occurs in endothelial cell of umbilical vein) PMID:19461049; 2 more
- JAML (junction adhesion molecule like): enables, IPI with ITGB1 PMID:12869515
- KDR (kinase insert domain receptor): enables, IPI with ITGB3 PMID:10022831; IPI with ITGAX PMID:30873824
- LAMA5 (laminin subunit alpha 5): enables, IDA PMID:11821406; IEA
- LCP1 (lymphocyte cytosolic protein 1): enables, IPI with ITGB2 (occurs in perinuclear region of cytoplasm) PMID:20183869; IPI with ITGB1 (occurs in perinuclear region of cytoplasm) PMID:20183869
- LGALS8 (galectin 8): enables, IPI with ITGB1 PMID:19268462
- LTBP4 (latent transforming growth factor beta binding protein 4): enables, NAS PMID:9660815
- MYH9 (myosin heavy chain 9): enables, IDA PMID:10822899
- NPNT (nephronectin): enables, NAS PMID:11470831; IEA; ISS PMID:15754038
- NRG1 (neuregulin 1): enables, IDA PMID:20682778
- P4HB (prolyl 4-hydroxylase subunit beta): enables, IPI with ITGB3 PMID:21670307; IEA
- PLPP3 (phospholipid phosphatase 3): enables, IDA PMID:12660161; IEA
- PPIA (peptidylprolyl isomerase A): enables, ISS
- PRKCA (protein kinase C alpha): enables, ISS (occurs in osteoclast)
- PTK2 (protein tyrosine kinase 2): enables, IPI with ITGB1 (occurs in fibroblast of lung) PMID:26763945
- PTN (pleiotrophin): enables, IPI with ITGB3, ITGA5 PMID:19141530
- PTPN2 (protein tyrosine phosphatase non-receptor type 2): enables, IPI with ITGA1 PMID:15592458
- PTPRZ1 (protein tyrosine phosphatase receptor type Z1): enables, IDA PMID:19141530
- S1PR2 (sphingosine-1-phosphate receptor 2): enables, IPI with ITGB4 (occurs in endothelial cell; occurs in endothelial cell) PMID:24851274
- S1PR3 (sphingosine-1-phosphate receptor 3): enables, IPI with ITGB4 (occurs in endothelial cell; occurs in endothelial cell) PMID:24851274
- SELP (selectin P): enables, IDA PMID:37184585
- SFRP2 (secreted frizzled related protein 2): enables, ISS
- SLC6A4 (solute carrier family 6 member 4): enables, IDA PMID:18317590
- SPP1 (secreted phosphoprotein 1): enables, IPI with ComplexPortal:CPX-1827 PMID:25839998; IBA; IEA
- SRC (SRC proto-oncogene, non-receptor tyrosine kinase): enables, IPI with ITGB3 PMID:19141530; TAS PMID:19267251
- SVEP1 (sushi, von Willebrand factor type A, EGF and pentraxin domain containing 1): enables, IDA PMID:35802072; IEA
- SYK (spleen associated tyrosine kinase): enables, IPI with ITGB2 PMID:12885943
- TGFBI (transforming growth factor beta induced): enables, TAS PMID:1388724
- THBS1 (thrombospondin 1): enables, IMP PMID:17413041; IMP PMID:18757424
- THBS4 (thrombospondin 4): enables, IDA PMID:16099885
- THY1 (Thy-1 cell surface antigen): enables, IPI with ITGAM PMID:15004192; IMP (has input ITGAV; has input ITGB3) PMID:18346467; IEA
- TLN1 (talin 1): enables, IPI with ITGB1 PMID:12473654; IBA; IEA
- TNC (tenascin C): enables, IDA PMID:22654117
- TNXB (tenascin XB): enables, ISS
- TSPAN4 (tetraspanin 4): enables, IPI with ITGB1 PMID:9360996; IPI with ITGA6 PMID:9360996; IPI with ITGA3 PMID:9360996
- UTRN (utrophin): enables, IPI with ITGB1 (occurs in platelet) PMID:16803572
- VCAM1 (vascular cell adhesion molecule 1): enables, IDA PMID:1377228; IDA PMID:15220135; IMP (has input ITGA4; has input ITGB1) PMID:19738201; IDA PMID:23620790; 1 more
- VTN (vitronectin): enables, IDA (has input integrin alphav-beta3 complex) PMID:22505472; IPI with ITGB3 PMID:8837777; IBA
- VWF (von Willebrand factor): enables, IPI with ITGA4 PMID:9079671

Genes annotated directly: enables, IBA; IEA (6):
- CCN1 (cellular communication network factor 1)
- CCN2 (cellular communication network factor 2)
- GPNMB (glycoprotein nmb)
- ITGB6
- SEMA7A (semaphorin 7A (JohnMiltonHagen blood group))
- TNN (tenascin N)

Genes annotated directly: enables, IEA (17):
- ITGA2
- GFRA1 (GDNF family receptor alpha 1)
- LYN (LYN proto-oncogene, Src family tyrosine kinase)
- ITGA5
- MMP14 (matrix metallopeptidase 14)
- LAMB1 (laminin subunit beta 1)
- MFGE8 (milk fat globule EGF and factor V/VIII domain containing)
- CASR (calcium sensing receptor)
- CIB2
- ITGB1BP2
- TSPAN8 (tetraspanin 8)
- NISCH (nischarin)
- COMP (cartilage oligomeric matrix protein)
- DMD (dystrophin)
- LAMB2 (laminin subunit beta 2)
- GFAP (glial fibrillary acidic protein)
- LRP12 (LDL receptor related protein 12)

Genes annotated directly: enables, IBA (12):
CCN4 CCN5 CCN6 FERMT1 FERMT2 ITGB4 ITGB5 ITGB7 ITGB8 ITGBL1 NF2 TLN2

Complexes and other annotated entities (8):
- Laminin111-nidogen complex: enables, NAS PMID:7797588
- Laminin211-nidogen complex: enables, NAS PMID:7797588
- Laminin221-nidogen complex: enables, NAS PMID:7797588
- Tenascin-W complex: enables, IPI PMID:17909022
- Thrombospondin 1 complex: enables, NAS PMID:15094115
- Thrombospondin 2 complex: enables, NAS PMID:15094115
- Thrombospondin 3 complex: enables, NAS PMID:15094115
- Thrombospondin 4 complex: enables, NAS PMID:16099885

Further genes annotated to more specific terms (3):
- EMILIN1 (elastin microfibril interfacer 1)
- ITGA9
- MADCAM1 (mucosal vascular addressin cell adhesion molecule 1)

GO term: integrin binding
Binding to an integrin.
Identifier: GO:0005178
Parent terms: is a signaling receptor binding; is a protein-containing complex binding; is a cell adhesion molecule binding
Child terms with annotated genes: integrin binding involved in cell-matrix adhesion (5)
